# primary prostatic bud elongation (GO:0060516)

Organism: Mus musculus
Source: miEAA, GO Annotations indirect mature

microRNAs (11):
mmu-miR-126a-5p, mmu-miR-17-5p, mmu-miR-1912-3p, mmu-miR-210-3p, mmu-miR-344d-3p, mmu-miR-344e-3p, mmu-miR-410-3p, mmu-miR-425-5p, mmu-miR-669a-3-3p, mmu-miR-669a-3p, mmu-miR-669o-3p
